Gene list: recycling endosome
Species: Homo sapiens
Database: Harmonizome dataset COMPARTMENTS Text-mining Protein Localization Evidence Scores
Description: Organelle consisting of networks of 60nm tubules organized around the microtubule organizing centre in some cell types. They transport molecules (e.g., receptors, transporters, lipids) derived from endosomes, the Golgi apparatus, or the cytoplasm to the plasma membrane. Transported molecules may be recycled for reuse, or may be newly synthesized. (Gene Ontology, GO_0055037)
Set type: cellular component
Association: protein-cellular component associations from automated text-mining of biomedical literature
Measurement: association by text-mining

Genes (294):
RAB11A, TF, TFRC, VAMP3, MYO5B, EHD1, EEA1, ARF6, TGOLN2, RAB4A, RAB5A, PLEKHB2, RAB8A, SLC9A6, STX16, EXOC6, SLC9A9, STX4, LMTK1, EPS15, RAB11B, LAMP1, STX6, RAB22A, SLC9A5,
KIF13A, MSLN, SLC11A2, RAB43, SLC9A7, TBC1D14, RAB17, RAB35, ACAP1, SNX18, EXOC7, RAB11FIP5, RAB11FIP1, ESR1, DENND3, RAP2C, PIGR, NSF, KIF16B, PGR, NSG1, EGFR, RAB12, DENND6A, EHD4,
TBC1D9B, RAB11FIP2, MRAP2, SNX16, RAB25, DYNC1LI2, GRIP1, SCAMP2, KLHL1, MCOLN2, AP1M2, RAB13, VAMP4, EXOC2, SNX3, ARF5, STXBP4, ARRB1, YKT6, DYNC1LI1, RAB15, RNF13, SNX27, M6PR, FCGRT,
LMTK2, ARFGEF2, RUFY1, USE1, NUMB, SNAP23, INS, ARF3, PPP1R10P1, ANKS1A, AVL9, RAP2A, WNK2, LDLR, VAMP2, FURIN, TBC1D10C, CD79A, CAV1, MICALL1, RAB10, BDP1, PLD2, SGMS1, GOLGA4,
RAB11FIP3, RALA, CDC16, ATG16L1, ENTR1, EVI5, WDR44, EHD3, CFTR, CDKN2A, STX7, RASSF9, REPS1, EXOC1, IGF2R, GPRASP1, TBC1D17, CDC42, PANK3, ARRB2, FCRLB, RAP2B, RNF167, EXOC3, CTCFL,
RABEP1, DNM1, SNX17, CLCN6, MARCHF2, CLCN4, RAB21, SORT1, CCL5, CDH1, ECT2, OPTN, IRF6, ARF1, TBC1D4, BACE1, MAL2, RAB36, CD164, AP1M1, AKT1, TSC2, ARL4C, UBE2D1, HFE,
RHOD, EHD2, TMF1, NGF, MTMR4, PECR, DENND5A, COA8, ULK1, CXCR2, SLC9A3, RAB38, SCAMP5, ABCG4, ANXA2, NDRG4, SNX1, WNK4, RAB32, NTSR2, MYO9B, GGA2, VPS35, VAMP8, ACAP2,
SNX2, MC2R, CCR5, RGL2, RAB6A, CLCN5, CLEC9A, SNX15, SNX8, PLEK, RAC3, EXOC5, RAC1, SLC2A1, CLIP3, HADHB, RALB, RAC2, CXCR4, MCOLN1, AGAP1, ARAP2, SAR1A, DNPEP, RAB1B,
RAB4B, AATF, LCK, VAMP5, ELF3, AMPH, AMOTL2, SNX33, OR5AC2, CLSTN1, SGMS2, ZDHHC2, SNX9, RNF11, SLC36A4, PRNP, HTT, STXBP3, AGAP2, HLA-B, WASH7P, WNK1, WASH6P, WASHC1, BST2,
SLC4A9, GPM6A, CNPY3, SYNGR2, HRAS, CD1A, NPC1, MCOLN3, CD1B, SRC, CLINT1, SYT11, STX8, ADRB2, ARL5B, ARHGAP26, PPP1R10, AQP2, ACSL3, AMOTL1, RACK1, CCP110, ACTN4, ZFYVE26, DNAH8,
WIPI2, AP1G1, MICALL2, MARCHF8, USF2, HSD17B1P1, PICK1, STX5, ALMS1, RAB2A, RAB5C, TNIK, KRT4, SERPINE2, SPAG9, PANK2, IL2RA, PIGA, HOOK1, GPR17, LGALS3, MYO6, POPDC1, VAMP1, SYT2,
ACSL4, CD59, NAPG, WHAMM, RPH3A, MALL, SLC10A1, S100A10, STX11, DPY30, SLC11A1, LDLRAP1, RAB1A, SNX4, AQP11, DAB2, B4GALT6, APPL1, COMMD1
